# peptidoglycan binding

Organism: Candida albicans SC5314
Source: Gene Ontology annotations
Aspect: molecular function
Evidence codes: IMP mutant phenotype

Interacting selectively and non-covalently, in a non-covalent manner, with peptidoglycan, any of a class of glycoconjugates found in bacterial cell walls.

Genes annotated directly (1):
- SSY1 (Ssy1p): enables, IMP PMID:40695824

Identifier: GO:0042834
Parent terms: is a glycosaminoglycan binding
